Compounds and their targets, Probes & Drugs
Organism: Homo sapiens

WAY-278198: ALDH1A1 (biochemical pActivity 4.35); TGR (biochemical pActivity 4.0)
PD008167: ALDH1A1 (biochemical pActivity 4.4)
BUTYL ALCOHOL: ALDH1A1 (biochemical pActivity 4.4)
Vaporole: ALDH1A1 (biochemical pActivity 4.4)
PD015714: ALDH1A1 (biochemical pActivity 4.4)
ML012: ALDH1A1 (biochemical pActivity 4.4)
PD017673: ALDH1A1 (biochemical pActivity 4.4)
N-NITROSODIMETHYLAMINE: ALDH1A1 (biochemical pActivity 4.4)
MELOXICAM: ALDH1A1 (biochemical pActivity 4.4)
AZOBENZENE: ALDH1A1 (biochemical pActivity 4.4)
Monobenzyl phthalate: ALDH1A1 (biochemical pActivity 4.4)
Toncarine: ALDH1A1 (biochemical pActivity 4.4)
WAY-637379: ALDH1A1 (biochemical pActivity 4.4)
WAY-272053: ALDH1A1 (biochemical pActivity 4.4)
WAY-612750: ALDH1A1 (biochemical pActivity 4.4)
WAY-645576: ALDH1A1 (biochemical pActivity 4.4)
WAY-645492: ALDH1A1 (biochemical pActivity 4.4)
WAY-627259: ALDH1A1 (biochemical pActivity 4.4)
WAY-626521: ALDH1A1 (biochemical pActivity 4.4)
WAY-334066: ALDH1A1 (biochemical pActivity 4.4)
WAY-359511: ALDH1A1 (biochemical pActivity 4.4)
WAY-309083: ALDH1A1 (biochemical pActivity 4.4)
WAY-351044: ALDH1A1 (biochemical pActivity 4.4)
WAY-349050: ALDH1A1 (biochemical pActivity 4.4)
WAY-236601: ALDH1A1 (biochemical pActivity 4.4)
WAY-297748: ALDH1A1 (biochemical pActivity 4.4)
WAY-298979: ALDH1A1 (biochemical pActivity 4.4)
SD-97276: ALDH1A1 (biochemical pActivity 4.4)
GI-558635: ALDH1A1 (biochemical pActivity 4.4)
WAY-112895: ALDH1A1 (biochemical pActivity 4.4)
WAY-638847: ALDH1A1 (biochemical pActivity 4.4)
WAY-330022: ALDH1A1 (biochemical pActivity 4.4)
BROMOBENZENE: ALDH1A1 (biochemical pActivity 4.4)
BIPHENYL: ALDH1A1 (biochemical pActivity 4.4)
N'-Nitrosonornicotin: ALDH1A1 (biochemical pActivity 4.4)
IMS: ALDH1A1 (biochemical pActivity 4.4)
SEVELAMER CARBONATE: ALDH1A1 (biochemical pActivity 4.4)
METHYLENE CHLORIDE: ALDH1A1 (biochemical pActivity 4.4)
PD216943: ALDH1A1 (biochemical pActivity 4.4)
PD226376: ALDH1A1 (biochemical pActivity 4.4)
